# R9stR

Organism: Caenorhabditis elegans
Source: Alliance of Genome Resources curated wild-type expression

Male sensory rays, structural cell

Genes expressed here (6):
- sin-3 (Paired amphipathic helix protein sin-3): (Nematoda Life Stage, in situ reporter) PMID:17506990
- mab-7 (Protein male abnormal 7): (Nematoda Life Stage, in situ reporter) PMID:17959165
- srd-1 (Serpentine receptor class delta-1): (Nematoda Life Stage, in situ reporter) PMID:7585938
- ceh-13 (Homeobox protein ceh-13): (Nematoda Life Stage, in situ reporter) PMID:12812794
- ram-5 (ZP domain-containing protein): (Nematoda Life Stage, in situ reporter) PMID:10899109
- unc-130 (Forkhead box protein unc-130): (Nematoda Life Stage, in situ reporter) PMID:11018016

Identifier: WBbt:0003962
Parent terms: is a post-embryonic cell; is a ray structural cell; part of ray 9 right
